Organism: Rattus norvegicus
Source: miEAA, MirGeneDB node locus precursor

microRNAs (4):
- rno-mir-325
- rno-mir-675
- rno-mir-483
- rno-mir-671

microRNA set: Theria
